Organism: Xenopus laevis
Source: Alliance of Genome Resources disease annotations
Evidence codes: IEA electronic annotation

Associated genes (1):
- aars1.L (alanyl-tRNA synthetase 1 L homeolog): implicated via orthology, IEA based on AARS1 (Hsa)

Disease: nonphotosensitive trichothiodystrophy 8
A nonphotosensitive trichothiodystrophy that is characterized by brittle hair and nails and scaly skin, accompanied by failure to thrive, microcephaly, and neuromotor developmental delay that has material basis in compound heterozygous mutation in the AARS1 gene on chromosome 16q22.
Identifier: DOID:0061023
Synonyms: TTD8
Parent terms: is a autosomal recessive disease; is a nonphotosensitive trichothiodystrophy
